RAD21 (part 1 of 4)
Homo sapiens, Harmonizome dataset ENCODE Transcription Factor Targets

RAD21 homolog (S. pombe). The protein encoded by this gene is highly similar to the gene product of Schizosaccharomyces pombe rad21, a gene involved in the repair of DNA double-strand breaks, as well as in chromatid cohesion during mitosis. This protein is a nuclear phospho-protein, which becomes hyperphosphorylated in cell cycle M phase. The highly regulated association of this protein with mitotic chromatin specifically at the centromere region suggests its role in sister chromatid cohesion in mitotic cells. [provided by RefSeq, Jul 2008] (NCBI Entrez Gene Database, 5885)

Link: http://www.ncbi.nlm.nih.gov/gene/5885
Set type: transcription factor
Association: target gene-transcription factor associations by binding of transcription factor near transcription start site of gene
Measurement: transcription factor DNA-binding by ChIP-seq

Genes (10917):
A2M, A2ML1, A4GALT, AAA1, AAAS, AACS, AADACL4, AADAT, AAGAB, AAK1, AAMDC, AAMP, AANAT, AAR2, AARD, AARS1, AARS2, AARSD1, AASDH, AASDHPPT, AATF, ABAT, ABCA1, ABCA11P, ABCA12,
ABCA15P, ABCA17P, ABCA2, ABCA3, ABCA4, ABCA5, ABCA7, ABCA8, ABCB10, ABCB4, ABCB6, ABCB7, ABCB8, ABCB9, ABCC1, ABCC10, ABCC11, ABCC13, ABCC2, ABCC3, ABCC4, ABCC5, ABCC8, ABCD1, ABCD2,
ABCD3, ABCD4, ABCE1, ABCF1, ABCF2, ABCF3, ABCG1, ABCG2, ABCG5, ABCG8, ABHD1, ABHD11, ABHD12, ABHD12B, ABHD13, ABHD14A, ABHD14A-ACY1, ABHD14B, ABHD15, ABHD16A, ABHD17A, ABHD17B, ABHD17C, ABHD18, ABHD2,
ABHD3, ABHD4, ABHD5, ABHD6, ABHD8, ABI1, ABI2, ABI3, ABI3BP, ABITRAM, ABL1, ABL2, ABLIM1, ABLIM3, ABO, ABR, ABRACL, ABRAXAS1, ABRAXAS2, ABT1, ABTB1, ABTB2, ABTB3, ACAA1, ACAA2,
ACACA, ACAD10, ACAD11, ACAD8, ACAD9, ACADL, ACADM, ACADS, ACADSB, ACADVL, ACAP1, ACAP2, ACAP3, ACAT1, ACAT2, ACBD3, ACBD4, ACBD5, ACBD7, ACCS, ACCSL, ACD, ACE, ACER2, ACER3,
ACHE, ACIN1, ACKR1, ACKR3, ACLY, ACO1, ACOT1, ACOT11, ACOT12, ACOT13, ACOT2, ACOT4, ACOT7, ACOT8, ACOT9, ACOX1, ACOXL, ACP1, ACP2, ACP3, ACP5, ACP6, ACRBP, ACRV1, ACSF2,
ACSF3, ACSL1, ACSL3, ACSL4, ACSL5, ACSL6, ACSM1, ACSM3, ACSM5, ACSS1, ACSS2, ACSS3, ACTA1, ACTA2, ACTB, ACTBL2, ACTC1, ACTG1, ACTG2, ACTL10, ACTL6A, ACTL6B, ACTL7B, ACTL8, ACTL9,
ACTMAP, ACTN1, ACTN3, ACTN4, ACTR1A, ACTR1B, ACTR2, ACTR3, ACTR3B, ACTR3C, ACTR6, ACTR8, ACTRT3, ACVR1, ACVR1B, ACVR1C, ACVR2A, ACVR2B, ACVRL1, ACY1, ACYP1, ACYP2, ADA, ADAM10, ADAM11,
ADAM12, ADAM15, ADAM17, ADAM19, ADAM22, ADAM23, ADAM30, ADAM32, ADAM5, ADAM8, ADAM9, ADAMTS1, ADAMTS10, ADAMTS12, ADAMTS14, ADAMTS15, ADAMTS16, ADAMTS17, ADAMTS18, ADAMTS19, ADAMTS2, ADAMTS20, ADAMTS3, ADAMTS4, ADAMTS5,
ADAMTS6, ADAMTS7, ADAMTS8, ADAMTS9, ADAMTS9-AS2, ADAMTSL1, ADAMTSL2, ADAMTSL3, ADAMTSL4, ADAMTSL5, ADAP1, ADAP2, ADAR, ADARB1, ADARB2, ADARB2-AS1, ADAT1, ADAT2, ADAT3, ADCK1, ADCK2, ADCK5, ADCY1, ADCY10, ADCY2,
ADCY3, ADCY4, ADCY5, ADCY7, ADCY8, ADCY9, ADCYAP1, ADCYAP1R1, ADD1, ADD2, ADD3, ADGB, ADGRA1, ADGRA2, ADGRA3, ADGRB1, ADGRB2, ADGRB3, ADGRD1, ADGRE1, ADGRE2, ADGRE5, ADGRF2P, ADGRF3, ADGRF4,
ADGRG1, ADGRG2, ADGRG3, ADGRG5, ADGRG6, ADGRL1, ADGRL2, ADGRV1, ADH1A, ADH4, ADH5, ADH6, ADHFE1, ADI1, ADIPOR1, ADIPOR2, ADIRF, ADISSP, ADK, ADM, ADM2, ADM5, ADNP, ADNP2, ADO,
ADORA1, ADORA2A, ADORA2B, ADORA3, ADPGK, ADPRH, ADPRHL1, ADPRM, ADPRS, ADRA1A, ADRA1B, ADRA1D, ADRA2A, ADRA2B, ADRA2C, ADRB1, ADRB2, ADRB3, ADRM1, ADSL, ADSS1, ADSS2, ADTRP, AEBP1, AEBP2,
AFAP1, AFAP1L2, AFDN, AFDN-DT, AFF1, AFF2, AFF3, AFF4, AFG1L, AFG3L1P, AFG3L2, AFMID, AFP, AFTPH, AGA, AGAP1, AGAP11, AGAP2, AGAP3, AGBL1, AGBL2, AGBL3, AGBL4, AGBL5, AGER,
AGFG1, AGFG2, AGGF1, AGK, AGL, AGMAT, AGMO, AGO1, AGO2, AGO3, AGO4, AGPAT1, AGPAT2, AGPAT3, AGPAT4, AGPAT4-IT1, AGPAT5, AGPS, AGR2, AGRN, AGT, AGTPBP1, AGTRAP, AGXT, AHCTF1,
AHCY, AHCYL1, AHCYL2, AHDC1, AHI1, AHI1-DT, AHNAK, AHNAK2, AHR, AHSA1, AHSA2P, AHSG, AIDA, AIF1L, AIFM1, AIFM2, AIFM3, AIG1, AIMP1, AIMP2, AIP, AIPL1, AIRE, AIRIM, AIRN,
AJAP1, AJM1, AJUBA, AK2, AK3, AK4, AK5, AK8, AK9, AKAIN1, AKAP1, AKAP10, AKAP11, AKAP12, AKAP13, AKAP14, AKAP17A, AKAP19, AKAP5, AKAP6, AKAP7, AKAP8, AKAP8L, AKAP9, AKIP1,
AKIRIN1, AKIRIN2, AKR1A1, AKR1B1, AKR1B10, AKR1B15, AKR1C2, AKR1C4, AKR1E2, AKR7A2, AKR7A2P1, AKT1, AKT2, AKTIP, ALAD, ALAS1, ALB, ALCAM, ALDH16A1, ALDH18A1, ALDH1A2, ALDH1B1, ALDH1L1, ALDH1L2, ALDH2,
ALDH3A1, ALDH3A2, ALDH3B1, ALDH4A1, ALDH5A1, ALDH6A1, ALDH7A1, ALDH8A1, ALDH9A1, ALDOA, ALDOB, ALDOC, ALG1, ALG10, ALG10B, ALG11, ALG12, ALG13, ALG14, ALG1L1P, ALG2, ALG3, ALG5, ALG6, ALG8,
ALG9, ALK, ALKAL1, ALKAL2, ALKBH1, ALKBH2, ALKBH3, ALKBH4, ALKBH5, ALKBH6, ALKBH7, ALKBH8, ALLC, ALMS1, ALOX12B, ALOX12P2, ALOX15B, ALOX15P1, ALOX5, ALOXE3, ALPK1, ALPK2, ALPK3, ALPL, ALS2,
ALS2CL, ALX1, ALX4, ALYREF, AMACR, AMBP, AMD1, AMDHD1, AMDHD2, AMER1, AMER3, AMFR, AMH, AMIGO2, AMIGO3, AMMECR1L, AMN, AMN1, AMOT, AMOTL1, AMOTL2, AMPD2, AMPD3, AMPH, AMT,
AMZ1, AMZ2, AMZ2P1, ANAPC10, ANAPC11, ANAPC13, ANAPC15, ANAPC16, ANAPC2, ANAPC5, ANAPC7, ANG, ANGEL1, ANGEL2, ANGPT1, ANGPT2, ANGPTL1, ANGPTL2, ANGPTL4, ANGPTL5, ANGPTL6, ANGPTL8, ANK1, ANK2, ANK3,
ANKAR, ANKDD1A, ANKDD1B, ANKEF1, ANKFY1, ANKH, ANKHD1, ANKHD1-EIF4EBP3, ANKIB1, ANKK1, ANKLE1, ANKLE2, ANKMY1, ANKMY2, ANKRA2, ANKRD1, ANKRD10, ANKRD11, ANKRD12, ANKRD13A, ANKRD13B, ANKRD13C, ANKRD13C-DT, ANKRD13D, ANKRD16,
ANKRD17, ANKRD18A, ANKRD18B, ANKRD18DP, ANKRD19P, ANKRD2, ANKRD20A1, ANKRD20A11P, ANKRD20A2P, ANKRD20A3P, ANKRD20A4P, ANKRD20A5P, ANKRD22, ANKRD26, ANKRD26P3, ANKRD28, ANKRD30BL, ANKRD31, ANKRD33, ANKRD33B, ANKRD34A, ANKRD34B, ANKRD34C, ANKRD35, ANKRD36,
ANKRD36B, ANKRD36BP2, ANKRD37, ANKRD39, ANKRD40, ANKRD40CL, ANKRD42, ANKRD44, ANKRD45, ANKRD46, ANKRD50, ANKRD52, ANKRD53, ANKRD6, ANKRD63, ANKRD65, ANKRD7, ANKRD9, ANKS1A, ANKS1B, ANKS3, ANKS4B, ANKS6, ANKZF1, ANLN,
ANO1, ANO10, ANO3, ANO5, ANO6, ANO7, ANO8, ANO9, ANP32A, ANP32B, ANP32E, ANPEP, ANTKMT, ANTXR1, ANTXR2, ANXA1, ANXA11, ANXA2, ANXA2P2, ANXA2R, ANXA3, ANXA4, ANXA5, ANXA6, ANXA7,
ANXA9, AOC2, AOC4P, AOPEP, AOX1, AP1AR, AP1B1P1, AP1G1, AP1G2, AP1M1, AP1M2, AP1S1, AP1S2, AP1S3, AP2A1, AP2A2, AP2B1, AP2M1, AP2S1, AP3B1, AP3B2, AP3D1, AP3M1, AP3M2, AP3S1,
AP3S2, AP4B1, AP4E1, AP4M1, AP4S1, AP5B1, AP5S1, AP5Z1, APAF1, APBA1, APBA2, APBA3, APBB1, APBB1IP, APBB2, APBB3, APC, APC2, APCDD1, APCDD1L, APCS, APEH, APEX1, APEX2, APH1A,
APH1B, API5, APIP, APLF, APLN, APLP1, APLP2, APMAP, APOA1, APOA2, APOA5, APOB, APOBEC1, APOBEC2, APOBEC3B, APOBEC3C, APOBEC3F, APOBEC3H, APOBR, APOC1, APOC1P1, APOC2, APOC3, APOC4, APOC4-APOC2,
APOD, APOE, APOF, APOH, APOL2, APOL4, APOL5, APOL6, APOLD1, APOM, APOO, APP, APPBP2, APPL1, APPL2, APRT, APTX, AQP10, AQP11, AQP3, AQP5, AQP6, AQP7, AQP7P1, AQP8,
AQR, AR, ARAF, ARAP1, ARAP2, ARAP3, ARB2A, ARB2BP, ARC, ARCN1, AREL1, ARF1, ARF3, ARF4, ARF5, ARF6, ARFGAP1, ARFGAP2, ARFGAP3, ARFGEF1, ARFGEF2, ARFIP1, ARFIP2, ARFRP1, ARG2,
ARGLU1, ARHGAP1, ARHGAP10, ARHGAP11A, ARHGAP11B, ARHGAP12, ARHGAP17, ARHGAP18, ARHGAP19, ARHGAP19-SLIT1, ARHGAP20, ARHGAP21, ARHGAP22, ARHGAP23, ARHGAP24, ARHGAP26, ARHGAP27, ARHGAP29, ARHGAP30, ARHGAP31, ARHGAP35, ARHGAP39, ARHGAP4, ARHGAP40, ARHGAP42,
ARHGAP45, ARHGAP5, ARHGAP5-AS1, ARHGAP6, ARHGAP8, ARHGAP9, ARHGDIA, ARHGDIB, ARHGDIG, ARHGEF1, ARHGEF10, ARHGEF10L, ARHGEF11, ARHGEF12, ARHGEF16, ARHGEF17, ARHGEF18, ARHGEF19, ARHGEF2, ARHGEF26, ARHGEF26-AS1, ARHGEF28, ARHGEF3, ARHGEF38, ARHGEF39,
ARHGEF4, ARHGEF40, ARHGEF6, ARHGEF7, ARHGEF9, ARID1A, ARID1B, ARID2, ARID3A, ARID3B, ARID3C, ARID4A, ARID4B, ARID5A, ARID5B, ARIH1, ARIH2, ARIH2OS, ARK2N, ARL10, ARL11, ARL14, ARL14EP, ARL15, ARL2,
ARL2-SNX15, ARL2BP, ARL3, ARL4A, ARL4C, ARL4D, ARL5A, ARL5B, ARL5C, ARL6IP1, ARL6IP4, ARL6IP5, ARL6IP6, ARL8B, ARL9, ARMC1, ARMC10, ARMC12, ARMC3, ARMC5, ARMC6, ARMC7, ARMC9, ARMCX1, ARMCX2,
ARMCX3, ARMCX5, ARMCX5-GPRASP2, ARMCX6, ARMH3, ARNT, ARNT2, ARPC1A, ARPC1B, ARPC3, ARPC4, ARPC4-TTLL3, ARPC5, ARPC5L, ARPIN, ARPIN-AP3S2, ARPP19, ARRB1, ARRB2, ARRDC1, ARRDC1-AS1, ARRDC2, ARRDC3, ARSA, ARSB,
ARSG, ARSI, ARSJ, ARSK, ART1, ART4, ART5, ARTN, ARV1, ARVCF, ARX, AS3MT, ASAH1, ASAH2B, ASAP1, ASAP1-IT1, ASAP2, ASAP3, ASB1, ASB12, ASB13, ASB16, ASB16-AS1, ASB18, ASB2,
ASB3, ASB4, ASB5, ASB6, ASB7, ASB8, ASB9P1, ASCC1, ASCC2, ASCC3, ASCL1, ASCL2, ASCL4, ASCL5, ASF1A, ASF1B, ASGR1, ASGR2, ASH1L, ASH2L, ASIC1, ASIC2, ASIC3, ASIC4, ASIC5,
ASIP, ASL, ASNS, ASNSD1, ASPG, ASPH, ASPHD1, ASPNAT, ASPSCR1, ASRGL1, ASS1, ASTL, ASTN1, ASTN2, ASXL1, ASXL2, ATAD1, ATAD2, ATAD2B, ATAD3A, ATAD3B, ATAD5, ATCAY, ATE1, ATF1,
ATF3, ATF4, ATF5, ATF6, ATF6B, ATF7, ATF7IP, ATF7IP2, ATG10, ATG101, ATG12, ATG13, ATG14, ATG16L1, ATG16L2, ATG2A, ATG2B, ATG3, ATG4A, ATG4B, ATG4C, ATG4D, ATG5, ATG7, ATG9A,
ATG9B, ATIC, ATL1, ATL2, ATL3, ATM, ATMIN, ATN1, ATOH1, ATOH7, ATOH8, ATOSA, ATOSB, ATOX1, ATP10A, ATP10D, ATP11A, ATP11B, ATP11C, ATP12A, ATP13A1, ATP13A2, ATP13A4, ATP1A1, ATP1A1-AS1,
ATP1B1, ATP1B2, ATP1B3, ATP1B4, ATP2A2, ATP2A3, ATP2B1, ATP2B2, ATP2B4, ATP2C1, ATP2C2, ATP5F1D, ATP5F1E, ATP5IF1, ATP5MC1, ATP5MC2, ATP5MC3, ATP5ME, ATP5MF, ATP5MF-PTCD1, ATP5MG, ATP5MJ, ATP5PB, ATP5PD, ATP5PF,
ATP5PO, ATP6AP1, ATP6V0A1, ATP6V0A2, ATP6V0A4, ATP6V0B, ATP6V0C, ATP6V0CP3, ATP6V0D1, ATP6V0E1, ATP6V0E2, ATP6V1A, ATP6V1B2, ATP6V1C1, ATP6V1C2, ATP6V1D, ATP6V1E1, ATP6V1F, ATP6V1G1, ATP6V1G2, ATP6V1H, ATP7A, ATP7B, ATP8A1, ATP8A2,
ATP8B1, ATP8B2, ATP8B3, ATP8B5P, ATP9A, ATP9B, ATPAF1, ATPSCKMT, ATR, ATRAID, ATRIP, ATRN, ATRNL1, ATRX, ATXN1, ATXN10, ATXN1L, ATXN2, ATXN2L, ATXN3, ATXN7, ATXN7L1, ATXN7L2, ATXN7L3, ATXN7L3B,
ATXN8OS, AUH, AUNIP, AUP1, AURKA, AURKAIP1, AURKB, AUTS2, AVEN, AVIL, AVL9, AVPI1, AVPR1A, AVPR1B, AVPR2, AXDND1, AXIN1, AXIN2, AXL, AZGP1P1, AZI2, AZIN1, AZIN2, B2M, B3GALNT1,
B3GALNT2, B3GALT1, B3GALT4, B3GALT5-AS1, B3GALT6, B3GAT1, B3GAT2, B3GAT3, B3GLCT, B3GNT1, B3GNT2, B3GNT3, B3GNT5, B3GNT6, B3GNT7, B3GNT8, B3GNT9, B4GALNT1, B4GALNT2, B4GALNT3, B4GALNT4, B4GALT1, B4GALT3, B4GALT4, B4GALT5,
B4GALT6, B4GALT7, B9D1, B9D2, BAALC, BAALC-AS2, BABAM2, BACC1, BACE1, BACE2, BACH1, BACH2, BAD, BAG1, BAG2, BAG3, BAG4, BAG5, BAHD1, BAIAP2, BAIAP2L1, BAIAP2L2, BAIAP3, BAK1, BAMBI,
BANF1, BANF2, BANK1, BANP, BARD1, BARHL1, BARHL2, BARX1, BARX2, BASP1, BASP1-AS1, BATF, BATF2, BATF3, BAX, BAZ1A, BAZ1B, BAZ2A, BAZ2B, BBC3, BBIP1, BBLN, BBOF1, BBOX1, BBS1,
BBS10, BBS12, BBS2, BBS4, BBS5, BBS7, BBS9, BBX, BCAM, BCAP29, BCAP31, BCAR1, BCAR3, BCAS1, BCAS2, BCAS3, BCAS4, BCAT1, BCAT2, BCCIP, BCDIN3D, BCKDHA, BCKDHB, BCKDK, BCL10,
BCL11A, BCL11B, BCL2, BCL2A1, BCL2L1, BCL2L11, BCL2L12, BCL2L13, BCL2L14, BCL2L15, BCL2L2, BCL2L2-PABPN1, BCL3, BCL6, BCL6B, BCL7A, BCL7B, BCL7C, BCL9, BCL9L, BCLAF1, BCLAF3, BCO2, BCOR, BCORP1,
BCR, BCRP2, BCS1L, BDH1, BDH2, BDKRB1, BDKRB2, BDNF, BDNF-AS, BDP1, BEAN1, BECN1, BEGAIN, BEND3, BEND4, BEND5, BEND6, BEND7, BEST1, BEST2, BEST4, BET1, BET1L, BEX3, BEX5,
BFSP1, BGN, BHLHA15, BHLHE22, BHLHE23, BHLHE40, BHLHE41, BHMT, BICC1, BICD1, BICD2, BICDL1, BICDL2, BICDL3P, BICRA, BICRAL, BID, BIK, BIN1, BIN2, BIN3, BIRC2, BIRC3, BIRC5, BIRC6,
BIRC7, BIVM, BKGD, BLCAP, BLID, BLK, BLM, BLMH, BLNK, BLOC1S1, BLOC1S1-RDH5, BLOC1S2, BLOC1S3, BLOC1S4, BLOC1S5, BLOC1S5-TXNDC5, BLOC1S6, BLTP2, BLVRA, BLVRB, BMAL1, BMAL2, BMERB1, BMF, BMI1,
BMP1, BMP2, BMP2K, BMP4, BMP6, BMP8A, BMP8B, BMPER, BMPR1A, BMPR1B, BMPR2, BMS1, BMS1P4, BNC1, BNC2, BNIP1, BNIP2, BNIP3, BNIP3L, BNIPL, BOC, BOD1, BOD1L1, BOK, BOK-AS1,
BOLA1, BOLA2, BOLA3, BOLA3-DT, BOLL, BOP1, BORCS5, BORCS8, BORCS8-MEF2B, BPGM, BPHL, BPI, BPIFA2, BPIFB1, BPIFB2, BPIFB6, BPIFC, BPNT1, BPTF, BRAF, BRAP, BRAT1, BRCA1, BRCA2, BRCC3,
BRD10, BRD2, BRD3, BRD3OS, BRD4, BRD7, BRD8, BRD9, BRF1, BRF2, BRI3, BRI3BP, BRICD5, BRINP1, BRINP3, BRIX1, BRK1, BRME1, BRMS1, BRMS1L, BROX, BRPF1, BRPF3, BRS3, BRSK2,
BRWD1, BRWD1-AS1, BRWD3, BSCL2, BSDC1, BSG, BSN, BSN-DT, BSND, BST2, BSX, BTAF1, BTBD1, BTBD10, BTBD16, BTBD17, BTBD18, BTBD19, BTBD2, BTBD3, BTBD6, BTBD7, BTBD8, BTBD9, BTC,
BTD, BTF3, BTF3L4, BTG1, BTG2, BTG3, BTG4, BTN1A1, BTN2A1, BTN2A3P, BTN3A1, BTN3A2, BTNL10P, BTRC, BUB1, BUB1B, BUD13, BUD31, BYSL, BZW1, BZW2, C10orf105, C10orf120, C10orf67, C10orf71,
C10orf88, C10orf90, C10orf95, C11orf16, C11orf24, C11ORF48, C11orf52, C11orf58, C11orf65, C11orf68, C11orf71, C11orf86, C11orf87, C11orf91, C11orf96, C12orf42, C12orf43, C12orf56, C12orf57, C12orf71, C12orf75, C14orf119, C14orf132, C14orf39, C15orf40,
C15orf61, C15orf62, C16orf46, C16orf82, C16orf86, C16orf90, C16orf95, C17orf58, C17orf67, C17orf75, C17orf78, C18ORF21, C18orf32, C18orf54, C19orf12, C19orf25, C19orf33, C19orf44, C19orf47, C19orf53, C19orf73, C19orf81, C1D, C1GALT1, C1GALT1C1,
C1orf115, C1orf122, C1orf141, C1orf146, C1orf159, C1orf174, C1orf198, C1orf21, C1orf210, C1orf220, C1orf226, C1orf35, C1orf50, C1orf52, C1orf53, C1orf54, C1orf56, C1orf74, C1orf94, C1QA, C1QB, C1QBP, C1QC, C1QL1, C1QL2,
C1QL3, C1QL4, C1QTNF1, C1QTNF12, C1QTNF2, C1QTNF6, C1QTNF8, C1QTNF9, C1R, C1RL, C1RL-AS1, C1S, C2, C20orf141, C20orf144, C20orf203, C20orf204, C20orf96, C21orf58, C21orf91, C22orf23, C22orf31, C22orf39, C2CD2, C2CD2L,
C2CD3, C2CD4A, C2CD4B, C2CD4D, C2CD5, C2orf15, C2orf42, C2orf66, C2orf68, C2orf69, C2orf72, C2orf76, C2orf81, C3, C3orf18, C3orf36, C3orf49, C3orf52, C3orf62, C3orf70, C3orf80, C4BPB, C4orf33, C4orf36, C4orf46,
C4orf51, C5AR1, C5AR2, C5orf15, C5orf22, C5orf24, C5orf34, C5orf58, C5orf63, C6orf118, C6orf120, C6orf132, C6orf141, C6orf52, C6orf62, C6orf89, C7, C7orf25, C7orf57, C8A, C8B, C8G, C8orf33, C8orf34, C8orf44,
C8orf44-SGK3, C8orf58, C8orf76, C8orf82, C9, C9orf152, C9orf163, C9orf40, C9orf43, C9orf50, C9orf72, C9orf78, C9orf85, CA1, CA10, CA11, CA12, CA13, CA14, CA2, CA3, CA5A, CA8, CAAP1, CAB39,
CAB39L, CABCOCO1, CABIN1, CABLES1, CABLES2, CABP1, CABP2, CABP7, CABYR, CACFD1, CACHD1, CACNA1A, CACNA1B, CACNA1C, CACNA1D, CACNA1E, CACNA1G, CACNA1S, CACNA2D1, CACNA2D2, CACNA2D3, CACNB2, CACNB3, CACNB4, CACNG1,
CACNG2, CACNG3, CACNG4, CACNG5, CACNG6, CACNG7, CACNG8, CACTIN, CACTIN-AS1, CACUL1, CACYBP, CAD, CADM1, CADM2, CADM3, CADPS, CADPS2, CAGE1, CAHM, CALB1, CALB2, CALCA, CALCB, CALCOCO2, CALCR,
CALCRL, CALD1, CALHM1, CALHM2, CALHM3, CALHM5, CALHM6, CALM1, CALM2, CALML3, CALML4, CALML5, CALR, CALR3, CALU, CALY, CAMK1, CAMK1D, CAMK2A, CAMK2B, CAMK2D, CAMK2G, CAMK2N1, CAMK4, CAMKK1,
CAMKK2, CAMKMT, CAMKV, CAMLG, CAMSAP1, CAMSAP2, CAMSAP3, CAMTA1, CAMTA2, CAND1, CAND2, CANX, CAP1, CAP2, CAPG, CAPN1, CAPN10, CAPN11, CAPN13, CAPN15, CAPN2, CAPN5, CAPN7, CAPN8, CAPN9,
CAPNS1, CAPRIN1, CAPRIN2, CAPS, CAPS2, CAPSL, CAPZA1, CAPZA2, CAPZB, CARD11, CARD16, CARD19, CARD9, CARF, CARHSP1, CARINH, CARM1, CARMIL1, CARMIL3, CARMN, CARNMT1, CARS1, CARS2, CARTPT, CASC15,
CASC2, CASC3, CASD1, CASK, CASKIN1, CASKIN2, CASP10, CASP2, CASP3, CASP4, CASP5, CASP6, CASP7, CASP8, CASP8AP2, CASP9, CAST, CASTOR1, CASTOR2, CASTOR3P, CASZ1, CAT, CATIP, CATSPER2, CATSPER2P1,
CATSPER4, CATSPERD, CATSPERG, CATSPERT, CAV1, CAV2, CAVIN3, CBARP, CBFA2T2, CBFA2T3, CBFB, CBL, CBLB, CBLC, CBLL1, CBLN1, CBLN2, CBLN3, CBLN4, CBR1, CBR3, CBR4, CBS, CBX2, CBX3,
CBX3P2, CBX4, CBX5, CBX6, CBX7, CBX8, CBY1, CBY3, CC2D1A, CC2D1B, CC2D2B, CCAR1, CCAR2, CCBE1, CCDC102A, CCDC102B, CCDC106, CCDC107, CCDC110, CCDC112, CCDC116, CCDC117, CCDC12, CCDC120, CCDC121,
CCDC122, CCDC124, CCDC126, CCDC127, CCDC13, CCDC134, CCDC136, CCDC137, CCDC138, CCDC14, CCDC140, CCDC142, CCDC144A, CCDC144BP, CCDC144CP, CCDC144NL, CCDC146, CCDC148, CCDC149, CCDC15, CCDC150, CCDC157, CCDC159, CCDC162P, CCDC163,
CCDC167, CCDC169, CCDC169-SOHLH2, CCDC17, CCDC170, CCDC171, CCDC172, CCDC175, CCDC177, CCDC178, CCDC18, CCDC180, CCDC181, CCDC184, CCDC186, CCDC187, CCDC191, CCDC24, CCDC28A, CCDC28B, CCDC3, CCDC30, CCDC32, CCDC33, CCDC34,
CCDC38, CCDC39, CCDC40, CCDC42, CCDC43, CCDC47, CCDC50, CCDC51, CCDC57, CCDC59, CCDC6, CCDC61, CCDC62, CCDC63, CCDC66, CCDC68, CCDC69, CCDC7, CCDC71, CCDC71L, CCDC73, CCDC78, CCDC8, CCDC80, CCDC82,
CCDC83, CCDC85A, CCDC85B, CCDC85C, CCDC87, CCDC88A, CCDC88B, CCDC88C, CCDC9, CCDC90B, CCDC91, CCDC92, CCDC97, CCDC9B, CCER1, CCIN, CCKAR, CCKBR, CCL1, CCL13, CCL15, CCL16, CCL17, CCL2, CCL20,
CCL22, CCL25, CCL27, CCL3, CCL4, CCL8, CCM2, CCN1, CCN2, CCN3, CCNA2, CCNB1, CCNB2, CCNC, CCND1, CCND2, CCND3, CCNDBP1, CCNE2, CCNF, CCNG2, CCNH, CCNI, CCNI2, CCNJ,
CCNJL, CCNK, CCNL1, CCNL2, CCNO, CCNP, CCNT2, CCNY, CCNYL1, CCP110, CCPG1, CCR1, CCR10, CCR4, CCR5, CCR6, CCR7, CCR9, CCRL2, CCS, CCSAP, CCSER1, CCSER2, CCT2, CCT4,
CCT5, CCT6A, CCT6A2P, CCT6A3P, CCT6B, CCT7, CCT8, CCZ1, CCZ1B, CD101, CD109, CD14, CD151, CD160, CD164, CD177, CD1B, CD1D, CD2, CD200, CD209, CD22, CD24, CD244, CD248,
CD274, CD276, CD28, CD2AP, CD2BP2, CD300A, CD300C, CD300LB, CD300LD, CD300LG, CD302, CD37, CD38, CD40, CD44, CD46, CD47, CD48, CD5, CD52, CD53, CD55, CD58, CD59, CD6,
CD63, CD68, CD7, CD70, CD72, CD74, CD80, CD81, CD82, CD83, CD86, CD8A, CD9, CD93, CD96, CD99L2, CD99P1, CDA, CDADC1, CDAN1, CDC123, CDC14A, CDC14B, CDC16, CDC20,
CDC20B, CDC25A, CDC25B, CDC26, CDC27, CDC34, CDC37, CDC37L1, CDC40, CDC42, CDC42BPA, CDC42BPB, CDC42BPG, CDC42EP1, CDC42EP2, CDC42EP3, CDC42EP4, CDC42SE1, CDC42SE2, CDC5L, CDC6, CDC7, CDC73, CDCA2, CDCA3,
CDCA4, CDCA5, CDCA7, CDCA7L, CDCA8, CDCP1, CDCP2, CDH1, CDH10, CDH11, CDH12, CDH13, CDH15, CDH17, CDH18, CDH2, CDH22, CDH23, CDH24, CDH26, CDH3, CDH4, CDH6, CDH7, CDH8,
CDHR2, CDIN1, CDIP1, CDIPT, CDK1, CDK10, CDK11A, CDK11B, CDK13, CDK14, CDK15, CDK16, CDK17, CDK18, CDK19, CDK2, CDK20, CDK2AP1, CDK2AP2, CDK3, CDK5, CDK5R1, CDK5RAP1, CDK5RAP3, CDK6,
CDK7, CDK8, CDK9, CDKL1, CDKL2, CDKL3, CDKL4, CDKL5, CDKN1A, CDKN1B, CDKN1C, CDKN2A, CDKN2A-AS1, CDKN2AIP, CDKN2B, CDKN2B-AS1, CDKN2C, CDKN2D, CDKN3, CDNF, CDO1, CDON, CDPF1, CDR2, CDR2L,
CDRT15P3, CDRT4, CDS1, CDS2, CDT1, CDV3, CDX1, CDX2, CDX4, CDYL2, CEACAM1, CEACAM3, CEACAM5, CEACAM6, CEACAM8, CEBPA, CEBPB, CEBPD, CEBPE, CEBPG, CEBPZ, CECR3, CELA2A, CELF1, CELF2,
CELF3, CELF4, CELF5, CELF6, CELSR1, CELSR2, CELSR3, CEMIP, CEMP1, CENATAC, CENPA, CENPB, CENPBD1P, CENPC, CENPE, CENPF, CENPH, CENPI, CENPK, CENPL, CENPN, CENPO, CENPP, CENPS, CENPS-CORT,
CENPT, CENPU, CENPV, CENPW, CEP104, CEP112, CEP120, CEP126, CEP135, CEP15, CEP152, CEP162, CEP164, CEP170, CEP170B, CEP19, CEP192, CEP20, CEP290, CEP295NL, CEP350, CEP41, CEP43, CEP55, CEP57,
CEP57L1, CEP63, CEP70, CEP72, CEP76, CEP78, CEP83, CEP85, CEP85L, CEP89, CEP95, CEP97, CEPT1, CERCAM, CERK, CERKL, CERS1, CERS2, CERS3, CERS4, CERS5, CERS6, CERT1, CES2, CES3,
CETN1, CETN2, CETN3, CETN4P, CFAP100, CFAP119, CFAP126, CFAP157, CFAP184, CFAP20, CFAP206, CFAP20DC, CFAP210, CFAP221, CFAP263, CFAP276, CFAP298, CFAP299, CFAP36, CFAP410, CFAP418, CFAP43, CFAP44, CFAP45, CFAP46,
CFAP52, CFAP53, CFAP57, CFAP58, CFAP61, CFAP68, CFAP69, CFAP70, CFAP73, CFAP74, CFAP77, CFAP90, CFAP91, CFAP92, CFAP95, CFAP96, CFAP97, CFAP97D1, CFC1, CFD, CFDP1, CFH, CFI, CFL1, CFL1P1,
CFL2, CFLAR, CFLAR-AS1, CFP, CFTR, CGAS, CGB1, CGB2, CGB7, CGB8, CGN, CGNL1, CGREF1, CGRRF1, CH25H, CHAC1, CHAC2, CHADL, CHAF1A, CHAF1B, CHAMP1, CHAT, CHCHD10, CHCHD3, CHCHD4,
CHCHD5, CHCHD6, CHCHD7, CHCT1, CHD1, CHD1L, CHD2, CHD3, CHD4, CHD5, CHD6, CHD7, CHD8, CHD9, CHDH, CHEK1, CHEK2, CHERP, CHFR, CHGA, CHGB, CHI3L2, CHIC1, CHIC2, CHIT1,
CHKA, CHKB, CHL1, CHLSN, CHM, CHML, CHMP1A, CHMP1B, CHMP2A, CHMP2B, CHMP3, CHMP4A, CHMP4B, CHMP4C, CHMP5, CHMP6, CHMP7, CHN1, CHN2, CHORDC1, CHP1, CHP2, CHPF, CHPT1, CHRAC1,
CHRDL2, CHRM1, CHRM2, CHRM4, CHRM5, CHRNA1, CHRNA10, CHRNA2, CHRNA3, CHRNA5, CHRNA7, CHRNA9, CHRNB1, CHRNB2, CHRNB4, CHRND, CHRNE, CHRNG, CHST11, CHST12, CHST13, CHST14, CHST15, CHST2, CHST3,
CHST6, CHST7, CHST8, CHST9, CHSY1, CHSY3, CHTF18, CHTOP, CHUK, CIAO1, CIAO2A, CIAO2B, CIAO3, CIART, CIB1, CIB2, CIB3, CIBAR1, CIBAR1-DT, CIBAR2, CIC, CIDEA, CIDEB, CIDEC, CIDECP1,
CIITA, CILK1, CILP, CILP2, CIMAP1A, CIMAP1B, CIMAP1C, CIMAP1D, CIMAP2, CIMAP3, CIMIP1, CIMIP2A, CIMIP2C, CIMIP5, CIMIP6, CINP, CIP2A, CIPC, CIRBP, CIRBP-AS1, CIROZ, CIRSR, CISD1, CISD2, CISD3,
CISH, CIT, CITED1, CITED2, CITED4, CIZ1, CKAP2, CKAP2L, CKAP4, CKAP5, CKB, CKLF, CKLF-CMTM1, CKMT2, CKS1B, CLASP1, CLASP2, CLBA1, CLCC1, CLCF1, CLCN2, CLCN3, CLCN4, CLCN5, CLCN6,
CLCN7, CLCNKB, CLDN1, CLDN11, CLDN12, CLDN16, CLDN19, CLDN2, CLDN20, CLDN23, CLDN3, CLDN4, CLDN5, CLDN6, CLDN7, CLDN9, CLDND1, CLDND2, CLEC11A, CLEC12B, CLEC14A, CLEC18A, CLEC2D, CLEC2L, CLEC3A,
CLEC4D, CLEC4G, CLEC4GP1, CLGN, CLHC1, CLIC1, CLIC3, CLIC4, CLINT1, CLIP1, CLIP2, CLIP3, CLIP4, CLK1, CLK2, CLK3, CLK4, CLMB, CLMN, CLMP, CLN3, CLN5, CLN6, CLN8, CLNK,
CLNS1A, CLOCK, CLP1, CLPB, CLPP, CLPSL2, CLPTM1, CLPTM1L, CLSPN, CLSTN1, CLSTN2, CLTA, CLTB, CLTC, CLTCL1, CLU, CLUH, CLUHP3, CLUL1, CLVS1, CLVS2, CLXN, CLYBL, CMAHP, CMAS,
CMBL, CMC1, CMC2, CMC4, CMIP, CMKLR1, CMPK1, CMPK2, CMSS1, CMTM2, CMTM3, CMTM4, CMTM5, CMTM6, CMTM7, CMTM8, CMTR1, CMTR2, CMYA5, CNBD2, CNBP, CNDP1, CNDP2, CNEP1R1, CNFN,
CNGA3, CNGA4, CNIH1, CNIH3, CNIH4, CNKSR1, CNKSR2, CNKSR3, CNMD, CNN2, CNN3, CNNM1, CNNM2, CNNM3, CNNM4, CNOT10, CNOT11, CNOT2, CNOT3, CNOT4, CNOT6L, CNOT7, CNOT8, CNP, CNPPD1,
CNPY1, CNPY2, CNPY3, CNR1, CNR2, CNRIP1, CNST, CNTD1, CNTFR, CNTLN, CNTN1, CNTN4, CNTN5, CNTNAP1, CNTNAP2, CNTNAP3B, CNTNAP4, CNTNAP5, CNTROB, COA1, COA3, COA4, COA5, COA6, COA7,
COA8, COASY, COBL, COBLL1, COCH, COG1, COG2, COG3, COG5, COG6, COG7, COG8, COIL, COL11A1, COL12A1, COL13A1, COL14A1, COL15A1, COL16A1, COL18A1, COL18A1-AS1, COL19A1, COL1A1, COL1A2, COL20A1,
COL21A1, COL22A1, COL23A1, COL24A1, COL25A1, COL26A1, COL27A1, COL3A1, COL4A1, COL4A2, COL4A3, COL4A4, COL4A5, COL4A6, COL5A1, COL5A2, COL6A1, COL6A2, COL6A3, COL6A4P1, COL6A5, COL7A1, COL8A1, COL8A2, COL9A2,
COL9A3, COLCA1, COLEC10, COLEC11, COLEC12, COLGALT1, COLGALT2, COMMD1, COMMD10, COMMD2, COMMD3, COMMD3-BMI1, COMMD4, COMMD5, COMMD6, COMMD7, COMMD8, COMMD9, COMT, COMTD1, COPA, COPB1, COPG1, COPG2, COPRS,
COPS2, COPS3, COPS4, COPS5, COPS7A, COPS7B, COPS8, COPS9, COPZ1, COPZ2, COQ10A, COQ10B, COQ2, COQ3, COQ4, COQ6, COQ7, COQ8A, COQ8B, CORIN, CORO1A, CORO1B, CORO1C, CORO2A, CORO2B,
CORO6, COTL1, COX10, COX11, COX14, COX15, COX16, COX17, COX18, COX19, COX20, COX4I1, COX5A, COX5B, COX6A1, COX6A2, COX6B1, COX6C, COX7A2L, COX7B, COX8A, COX8C, COXFA4, COXFA4L2, COXFA4L3
